cellular response to thyroxine stimulus
Mus musculus, Gene Ontology annotations

A change in state or activity of a cell (in terms of movement, secretion, enzyme production, gene expression, etc.) as a result of a thyroxine stimulus.

Identifier: GO:0097069
Synonyms: cellular response to T4 stimulus
Parent terms: is a cellular response to amino acid stimulus; is a cellular response to thyroid hormone stimulus; is a response to thyroxine; is a cellular response to oxygen-containing compound; is a cellular response to L-phenylalanine derivative
Aspect: biological process
Evidence codes: IEA electronic annotation

Genes annotated directly (2):
- Gclc (glutamate-cysteine ligase, catalytic subunit): involved in, IEA
- Gclm (glutamate-cysteine ligase, modifier subunit): involved in, IEA
